Organism: Mus musculus
Source: Mouse Genome Informatics, Mammalian Phenotype annotations of single-gene genotypes

Genes whose perturbation gives this phenotype (16):
- Brd4 (bromodomain containing 4): Brd4<tm1b(EUCOMM)Wtsi>/Brd4<+>
- Cd320 (CD320 antigen): Cd320<em1(IMPC)Bay>/Cd320<em1(IMPC)Bay>
- Cyb561d2 (cytochrome b-561 domain containing 2): Cyb561d2<tm1b(EUCOMM)Wtsi>/Cyb561d2<tm1b(EUCOMM)Wtsi>
- Erg (ETS transcription factor): Erg<em1(IMPC)Bay>/Erg<+>
- Galntl5 (UDP-N-acetyl-alpha-D-galactosamine:polypeptide N-acetylgalactosaminyltransferase-like 5): Galntl5<tm1b(KOMP)Wtsi>/Galntl5<tm1b(KOMP)Wtsi>
- Il12rb1 (interleukin 12 receptor, beta 1): Il12rb1<tm1b(KOMP)Wtsi>/Il12rb1<tm1b(KOMP)Wtsi>
- Kdg4 (alpha-ketoglutarate dehydrogenase subunit 4): Mrps36<em1(IMPC)Bay>/Mrps36<+>
- Lep (leptin): Lep<tm1b(EUCOMM)Hmgu>/Lep<tm1b(EUCOMM)Hmgu>
- Nr1d1 (nuclear receptor subfamily 1, group D, member 1): Nr1d1<tm1(KOMP)Vlcg>/Nr1d1<tm1(KOMP)Vlcg>
- Nudt5 (nudix hydrolase 5): Nudt5<tm1b(EUCOMM)Hmgu>/Nudt5<tm1b(EUCOMM)Hmgu>
- Prg2 (proteoglycan 2, bone marrow): Prg2<tm1b(EUCOMM)Hmgu>/Prg2<tm1b(EUCOMM)Hmgu>
- Rd3 (retinal degeneration 3): Rd3<em1(IMPC)Bay>/Rd3<em1(IMPC)Bay>
- Slc44a1 (solute carrier family 44, member 1): Slc44a1<tm1b(EUCOMM)Hmgu>/Slc44a1<tm1b(EUCOMM)Hmgu>
- Spidr (scaffolding protein involved in DNA repair): Spidr<tm1b(EUCOMM)Hmgu>/Spidr<tm1b(EUCOMM)Hmgu>
- Vps9d1 (VPS9 domain containing 1): Vps9d1<tm1b(KOMP)Wtsi>/Vps9d1<tm1b(KOMP)Wtsi>
- Zfp300 (zinc finger protein 300): Zfp300<em1(IMPC)Bay>/Y

Phenotype: abnormal eye posterior chamber depth
anomaly in the distance between the iris and the lens at the center plane (maximum distance) of the posterior chamber, compared to controls
Identifier: MP:0011959
Synonyms: abnormal PCD
Parent terms: is a abnormal eye posterior chamber morphology
